Gly-tRNA(Ala) deacylase activity
Rattus norvegicus, Gene Ontology annotations

Catalysis of the reaction: glycyl-tRNA(Ala) + H2O = tRNA(Ala) + glycine + H+.

Identifier: GO:0106026
Parent terms: is a aminoacyl-tRNA deacylase activity
Aspect: molecular function
Evidence codes: IEA electronic annotation; ISO sequence orthology

Genes annotated directly (1):
- Dtd2 (D-aminoacyl-tRNA deacylase 2): enables, IEA; ISO
